GO0015321 sodium dependent phosphate transmembrane transporter activity
Mus musculus, miEAA, miRWalk GO mature

microRNAs (3):
- mmu-miR-17-5p
- mmu-miR-19b-3p
- mmu-miR-301b-3p
